Organism: Homo sapiens
Source: Blood transcription modules (Li and others, 2014)

Genes (16):
BMP2, CCL18, CCL2, CCL23, CD34, CD5L, CHI3L2, CMTM8, ECM1, ENG, GH1, HSPG2, MMP19, MMP28, NPY, SELENOP

Module: extracellular region cluster (GO) (M189)
